GO term: cranial ganglion development
Species: Macaca mulatta
Database: Gene Ontology annotations
Description: The process whose specific outcome is the progression of a cranial ganglion over time, from its formation to the mature structure.
Identifier: GO:0061550
Parent terms: is a ganglion development; part of cranial nerve development
Child terms with annotated genes: trigeminal ganglion development (3); facioacoustic ganglion development (1)
Aspect: biological process
Evidence codes: IEA electronic annotation

Genes annotated directly (1):
- CTNNB1 (catenin beta 1): involved in, IEA

Further genes annotated to more specific terms (3):
- SIX1 (SIX homeobox 1)
- SIX4 (SIX homeobox 4)
- NRP2 (neuropilin 2)
